Organism: Rattus norvegicus
Source: Gene Ontology annotations
Aspect: biological process
Evidence codes: IEA electronic annotation; ISO sequence orthology

Genes annotated directly (3):
- Cpt1b: involved in, IEA; ISO
- Cpt2: involved in, ISO
- Slc25a20 (solute carrier family 25 member 20): involved in, ISO

GO term: carnitine shuttle
The transfer of acyl groups to and from acyl-CoA molecules to form O-acylcarnitine, which can exchange across the mitochondrial inner membrane with unacylated carnitine.
Identifier: GO:0006853
Parent terms: is a long-chain fatty acid transport; is a intracellular lipid transport; is a fatty acid transmembrane transport; is a mitochondrial transmembrane transport
